Organism: Macaca mulatta
Source: Gene Ontology annotations
Aspect: biological process
Evidence codes: IEA electronic annotation

Genes annotated directly: involved in, IEA (4):
- GATA3 (GATA binding protein 3)
- LHX1 (LIM homeobox 1)
- RBP4 (retinol binding protein 4)
- TGFB2 (transforming growth factor beta 2)

Further genes annotated to more specific terms (3):
- STRA6 (signaling receptor and transporter of retinol STRA6)
- NIPBL (NIPBL cohesin loading factor)
- WNT7A (Wnt family member 7A)

GO term: uterus development
The reproductive developmental process whose specific outcome is the progression of the uterus over time, from its formation to the mature structure.
Identifier: GO:0060065
Parent terms: is a animal organ development; is a reproductive structure development
Child terms with annotated genes: uterine epithelium development (1); uterus morphogenesis (3)
